Organism: Caenorhabditis elegans
Source: WormEnrichr library GO Cellular Component 2018
Set type: genes annotated to a Gene Ontology cellular component

Genes (39):
- aha-1 (Aryl hydrocarbon receptor nuclear translocator homolog)
- ceh-20 (Homeobox protein ceh-20)
- cky-1 (PAS domain-containing protein cky-1)
- daf-12 (Nuclear hormone receptor HR3;Nuclear hormone receptor family member daf-12)
- dve-1 (Homeobox protein dve-1)
- egl-44 (TEA domain-containing protein;Transcription enhancer factor-like protein egl-44)
- glp-1 (glp-1/Notch intracellular domain)
- hlh-14 (Helix-loop-helix protein 14)
- hlh-2 (Helix-loop-helix protein hlh-2)
- hlh-3 (Helix-loop-helix protein 3)
- hlh-4 (Helix-loop-helix protein 4)
- hlh-6 (Helix-loop-helix protein 6)
- lag-1 (Suppressor of hairless protein homolog)
- lin-12 (lin-12/Notch intracellular domain)
- mab-5 (Homeobox protein mab-5)
- mec-3 (Mechanosensory protein 3)
- mxl-1 (Max-like protein 1)
- mxl-3 (Protein mxl-3)
- nhr-25 (Nuclear hormone receptor family member nhr-25)
- nhr-258 (Nuclear Hormone Receptor family)
- nhr-277 (Nuclear receptor)
- nhr-3 (Nuclear hormone receptor family member nhr-3)
- nhr-38 (Nuclear receptor domain-containing protein)
- nhr-48 (Nuclear hormone receptor family member nhr-48;Nuclear receptor domain-containing protein)
- nhr-8 (Nuclear hormone receptor family member nhr-8)
- nhr-85 (Nuclear hormone receptor family member nhr-85)
- sel-8 (Protein lag-3)
- sem-2 (Transcription factor sem-2)
- sex-1 (Steroid hormone receptor family member cnr14)
- snpc-1.1 (snRNA-activating protein complex subunit 1)
- snpc-1.2 (SNAPc (Small Nuclear RNA Activating Complex) homolog)
- snpc-1.3 (SNAPc (Small Nuclear RNA Activating Complex) homolog)
- sox-2 (HMG box domain-containing protein;Transcription factor sox-2)
- sox-3 (Transcription factor sox-3)
- sox-4 (Sex-determining region Y protein)
- ubl-5 (Ubiquitin-like protein 5)
- unc-55 (Nuclear hormone receptor unc-55)
- unc-86 (Transcription factor unc-86)
- yap-1 (Yes-associated protein homolog 1)

Gene list: nuclear transcription factor complex (GO:0044798)
